Organism: Homo sapiens
Source: Harmonizome dataset GO Biological Process Annotations 2015
Set type: biological process

Genes (71):
- ABI1 (abl interactor 1)
- ABL1 (ABL proto-oncogene 1, non-receptor tyrosine kinase)
- ACTB (actin beta)
- ACTG1 (actin gamma 1)
- ACTR2 (actin related protein 2)
- ACTR3 (actin related protein 3)
- ARPC1A (actin related protein 2/3 complex subunit 1A)
- ARPC2 (actin related protein 2/3 complex subunit 2)
- ARPC3 (actin related protein 2/3 complex subunit 3)
- ARPC5 (actin related protein 2/3 complex subunit 5)
- BAIAP2 (BAR/IMD domain containing adaptor protein 2)
- BRK1 (BRICK1 subunit of SCAR/WAVE actin nucleating complex)
- CD247 (CD247 molecule)
- CD3G (CD3 gamma subunit of T-cell receptor complex)
- CDC42 (cell division cycle 42)
- CFL1 (cofilin 1)
- CRK (CRK proto-oncogene, adaptor protein)
- CYFIP2 (cytoplasmic FMR1 interacting protein 2)
- DOCK1 (dedicator of cytokinesis 1)
- ELMO1 (engulfment and cell motility 1)
- ELMO2 (engulfment and cell motility 2)
- FCGR1A (Fc gamma receptor Ia)
- FCGR2A (Fc gamma receptor IIa)
- FCGR3A (Fc gamma receptor IIIa)
- FCGRT (Fc gamma receptor and transporter)
- FGR (FGR proto-oncogene, Src family tyrosine kinase)
- FYN (FYN proto-oncogene, Src family tyrosine kinase)
- GRB2 (growth factor receptor bound protein 2)
- HCK (HCK proto-oncogene, Src family tyrosine kinase)
- HSP90AA1 (heat shock protein 90 alpha family class A member 1)
- HSP90AB1 (heat shock protein 90 alpha family class B member 1)
- ITPR1 (inositol 1,4,5-trisphosphate receptor type 1)
- ITPR2 (inositol 1,4,5-trisphosphate receptor type 2)
- ITPR3 (inositol 1,4,5-trisphosphate receptor type 3)
- LIMK1 (LIM domain kinase 1)
- LYN (LYN proto-oncogene, Src family tyrosine kinase)
- MAPK1 (mitogen-activated protein kinase 1)
- MAPK3 (mitogen-activated protein kinase 3)
- MYH2 (myosin heavy chain 2)
- MYO10 (myosin X)
- MYO1C (myosin IC)
- MYO1G (myosin IG)
- NCK1 (NCK adaptor protein 1)
- NCKAP1 (NCK associated protein 1)
- NCKIPSD (NCK interacting protein with SH3 domain)
- PAK1 (p21 (RAC1) activated kinase 1)
- PIK3CA (phosphatidylinositol-4,5-bisphosphate 3-kinase catalytic subunit alpha)
- PIK3CB (phosphatidylinositol-4,5-bisphosphate 3-kinase catalytic subunit beta)
- PIK3R1 (phosphoinositide-3-kinase regulatory subunit 1)
- PIK3R2 (phosphoinositide-3-kinase regulatory subunit 2)
- PLA2G6 (phospholipase A2 group VI)
- PLCG1 (phospholipase C gamma 1)
- PLCG2 (phospholipase C gamma 2)
- PLD2 (phospholipase D2)
- PLPP4 (phospholipid phosphatase 4)
- PRKCD (protein kinase C delta)
- PRKCE (protein kinase C epsilon)
- PTK2 (protein tyrosine kinase 2)
- RAC1 (Rac family small GTPase 1)
- SRC (SRC proto-oncogene, non-receptor tyrosine kinase)
- SYK (spleen associated tyrosine kinase)
- VAV1 (vav guanine nucleotide exchange factor 1)
- VAV2 (vav guanine nucleotide exchange factor 2)
- VAV3 (vav guanine nucleotide exchange factor 3)
- WAS (WASP actin nucleation promoting factor)
- WASF2 (WASP family member 2)
- WASL (WASP like actin nucleation promoting factor)
- WIPF1 (WAS/WASL interacting protein family member 1)
- WIPF2 (WAS/WASL interacting protein family member 2)
- WIPF3 (WAS/WASL interacting protein family member 3)
- YES1 (YES proto-oncogene 1, Src family tyrosine kinase)

Set: fc-gamma receptor signaling pathway
A series of molecular signals initiated by the binding of the Fc portion of immunoglobulin G (IgG) to an Fc-gamma receptor on the surface of a signal-receiving cell, and ending with regulation of a downstream cellular process, e.g. transcription. The Fc portion of an immunoglobulin is its C-terminal constant region. (Gene Ontology, GO_0038094)
Link: http://amigo.geneontology.org/amigo/term/GO:0038094
